Organism: Homo sapiens
Source: SignatureDB (Staudt laboratory)

Genes (22):
ADAR, ALDH1B1, ASS1, CD69, CMPK2, DDX60, EPSTI1, GBP1, HERC6, IFI44, IFI44L, IFIT1, IFIT3, IL6, IRF7, KLHDC7B, MX1, MYD88, OAS2, PMAIP1, TYMP, XAF1

Gene set: MYD88 INTERFERON HBL1
